negative regulation of focal adhesion disassembly
Canis lupus familiaris, Gene Ontology annotations

Any process that stops, prevents, or reduces the frequency, rate or extent of a focal adhesion into its constituent components.

Identifier: GO:0120184
Parent terms: is a regulation of focal adhesion disassembly; is a negative regulation of cell-substrate junction organization
Regulates: negatively regulates focal adhesion disassembly
Aspect: biological process
Evidence codes: IEA electronic annotation

Genes annotated directly (1):
- CUL5 (cullin 5): involved in, IEA
